Organism: Rattus norvegicus
Source: Rat Genome Database disease ontology annotations
Evidence codes: ISO sequence orthology; ISS sequence or structural similarity

Genes annotated directly (1):
- Vim (vimentin): ISO from CTD; ISO from OMIM; ISO from ClinVar PMID:25741868; 1 more

Disease: cataract 30
A cataract that has material basis in heterozygous mutation in the VIM gene on chromosome 10p13.
Identifier: DOID:0110248
Synonyms: CATARACT 30, MULTIPLE TYPES; Cataract 30, pulverulent; cataract Coppock-like; Cataract, Nuclear Diffuse Nonprogressive; CTRCT30; Dusty cataract
Parent terms: is a autosomal dominant disease; is a cataract
